# nuclear mRNA surveillance of mRNA 3'-end processing

Organism: Caenorhabditis elegans
Source: Gene Ontology annotations
Aspect: biological process
Evidence codes: IBA biological aspect of ancestor

The set of processes involved in identifying and degrading mRNAs with incorrectly formed 3'-ends within the nucleus.

Genes annotated directly (1):
- dis-3 (putative exosome complex exonuclease RRP44): involved in, IBA

Identifier: GO:0071031
Synonyms: nuclear mRNA catabolic process of mRNA with aberrant 3'-ends; nuclear mRNA quality control of mRNAs with aberrant 3'-ends
Parent terms: is a nuclear mRNA surveillance
